# Hennekam syndrome

Organism: Xenopus tropicalis
Source: Alliance of Genome Resources disease annotations
Evidence codes: IEA electronic annotation

A lymphatic system disease characterized by he presence of intestinal lymphangiectasia, mental retardation, and characteristic facial anomalies. It is inherited in an autosomal recessive pattern. Most individuals with Hennekam syndrome have characteristic facial abnormalities, such as a flat face with accompanying puffy eyelids and hypertelorism; the nasal bridge is typically flat and the ears are typically small. Congenital extremity and genital lymphedema is present in most patients.

Associated genes (3):
- ccbe1 (collagen and calcium binding EGF domains 1): implicated via orthology, IEA based on CCBE1 (Hsa)
- fat4 (FAT atypical cadherin 4): implicated via orthology, IEA based on FAT4 (Hsa)
- adamts3 (ADAM metallopeptidase with thrombospondin type 1 motif 3): implicated via orthology, IEA based on ADAMTS3 (Hsa)

Identifier: DOID:0060366
Synonyms: generalized lymphatic dysplasia; Hennekam Lymphangiectasia Lymphedema Syndrome; Lymphangiectasies and lymphedema Hennekam type; lymphedema-lymphangiectasia-intellectual disability syndrome; lymphedem-lymphangiectasia-intellectual disability syndrome
Parent terms: is a syndrome; is a lymphedema; is a lymphatic system disease; is a Intestinal Lymphangiectasis; is a Craniofacial Abnormalities
